Gene set: coronary aneurysm
Species: Homo sapiens
Database: Harmonizome dataset DISEASES Text-mining Gene-Disease Association Evidence Scores
Set type: disease
Association: gene-disease associations from automated text-mining of biomedical literature
Measurement: association by text-mining

Genes (29):
LDB3, PTCRA, CLMP, DOCK8, CCL4L2, CCL4L1, IFNAR2, TBX1, NCOA1, MN1, RAF1, TYK2, MICA, CCL4, TFPI, PKD1, IL6, CCL2, GZMB, F3, RETN, CRP, PRF1, TNFRSF1A, PLAT,
MMP9, MMP3, THBD, F7
